cholera
Drosophila melanogaster, Alliance of Genome Resources disease annotations

A primary bacterial infectious disease that is described as an acute, diarrheal illness caused by infection of the intestine with the bacterium Vibrio cholerae, which is characterized by profuse watery diarrhea, vomiting, leg cramps, circulatory collapse and shock.

Identifier: DOID:1498
Synonyms: cholera due to Vibrio cholerae; choleras; cholera - Vibrio cholerae; Vibrio cholerae
Parent terms: is a primary bacterial infectious disease; is a Vibrio Infections
Evidence codes: IEA electronic annotation

Associated genes (1):
- Duox (Dual oxidase): marker via orthology, IEA based on DUOX2 (Hsa)
